Experiment (factor, PMID, method, cell type, species): NR3C1 23031785 CHIPSEQ PC12 MOUSE
Species: Mus musculus (genes given as human orthologs)
Database: ChEA3, literature ChIP-seq library
Content: genes bound by the factor in one published ChIP-seq study

Putative targets (795):
ASIP ATP10A AGFG2 YPEL5 HTR1D NGFR SLC4A8 FNDC7 WRNIP1 MIX23 PEMT MAP2K5 MTUS1 BTG1 ASS1 XTBD1 SH3GL3 NOX3 SMAD6 IRS1 CDC42EP3 ID2 AARS2 EPHA5 NTSR1
MREG FRMD8 LRRC27 OPRM1 F3 SUCLA2 ICA1 SND1 ELMOD1 PTGR2 SEMA3E TENT5A SERBP1 PRL DLX3 NUCB2 MGST2 HMX1 UCHL1 SRPK2 TAF1B BCL2L10 MMD HAND2 NELL1
TSPAN1 GAL CDK5R2 LYPLA1 HAND1 CAVIN3 TNNC1 CLRN3 SLC38A8 NFATC2 BCO1 LRRC7 GALK2 MAP1B VAV3 PCDH17 HIPK2 SNAP25 ICE2 RABGAP1L SPTB PPP1R15B ZFP90 FAT1 LEMD3
MARCHF10 ZNF652 RHOB XKR6 MID1IP1 MUSK PIK3R5 DAD1 VEGFA TWIST1 CHD1 MDH1 APOBEC3F DLG2 MRAP NMNAT2 MIR205 POU2F1 MOSPD2 STK17B CDK19 NSG1 EXTL1 GCH1 UQCRFS1
SLC1A4 SCG2 FNDC3A SSBP3 CRELD2 CHCHD3 SDK2 MIR296 SFTPB TLR7 B3GNT2 THY1 CADPS SESN3 PAK2 BUB3 SYT17 MYOM1 GNG10 PPIL1 P2RY12 CDH22 JAKMIP2 PNKD TOMM20
TRPM2 RAPGEF2 PODXL MAP3K7 COLQ ERN1 MGARP APAF1 IFI44 CTH SPDL1 LIMA1 SLC2A9 NFIX RABGGTA GCM1 CLPB CUEDC1 SBK1 CAMKK2 TDO2 ONECUT1 LIMK1 CRNKL1 BMAL1
LRBA DAPK2 SMPD3 AMPD3 DYRK2 PDLIM3 NHS DPYSL3 OTUD3 DCAF5 ITPR2 ASIC2 CDK5RAP2 CDK18 VAPB NSMCE2 FOXO3 RPH3AL PTK2B NRK HS3ST5 S100A6 SPECC1 CDH2 PRSS53
GRXCR2 SMYD2 PAH NTNG1 APOB FBLN1 SV2B SH3GLB1 HDGFL1 MCOLN2 TOM1 DUSP6 RIMBP2 ZDHHC13 CHD2 N4BP2L1 RGL1 RAB11A TBCC TANK LYZL1 EIF2AK4 HAVCR1 APLNR REEP3
AXIN2 PDGFC TRIM72 ITPK1 URB1 FAM167A PHYH MEGF9 ZFP36L1 SERP2 DPH3 ANKRD1 CRY2 MAB21L1 CDKN1A ALDH18A1 TNR PCSK9 FMOD KCNQ2 BTRC SSPN ADAM7 SPECC1L DIO2
B4GALT5 PPA2 PPP2R5C SDC4 BEGAIN LGI2 SLC30A5 TVP23C POR MYO5B E2F3 ANKS6 GRIA2 ID3 CD300E TNRC6A BCL2L1 AKAP11 FAM168A NOL10 DCDC1 GJA5 SMS CCDC124 DDX18
SPTLC1 CENPK TBC1D2B CREB3L2 KCNN2 CITED2 COTL1 KCNQ3 YWHAH CARD6 TYRP1 PDLIM5 HOXC4 OXR1 PIK3R1 FSTL1 FOXP1 KLF14 SPINK8 CERK LCN2 EFEMP1 RBMS1 HCN1 DISP2
RNF144A CD2 FBXO8 RAP1GAP2 MRPS30 CRB1 KCNA3 LZTS1 CUL3 SPTLC3 PLAU MTPN SMARCAL1 KIF26B EBF3 GPC5 SULF2 ANKRD6 KCNAB1 LRRFIP2 KLF13 KCNK9 EEFSEC PLEKHA7 BAMBI
DUSP5 GUCY1B2 TPBG TLL1 ZEB1 TAF2 SLC19A1 OPN4 CEMIP2 SLC18A1 TMEM164 RERE SGMS1 DPYD SIPA1L1 PHYHIPL PLCE1 RGS5 FBXO21 SPIRE1 ZFP36 CDADC1 SIL1 DCN FAIM
CCDC85A RPS4Y2 NT5DC2 ISL1 DNM3 CNMD ADD3 SORCS1 IL20RA CLMP ACTL7B JADE2 SCUBE1 SLIT2 RPP14 ZFAND5 MFGE8 BCAR3 SCARA5 MED15 ATOH8 SPRED1 KRT8 HAPLN2 GIPC2
PEX5L BCAS3 IFT57 FANCC TMEM132B PPP3R1 COMMD10 PLSCR4 KCNH1 NME7 EZH1 CRADD CDKL3 PKIA DNASE1L3 PIM1 CLTRN MYT1L PER1 STARD4 ZEB2 KCNH6 NF2 PFDN1 MAN1A1
GOLGA5 DOK1 KRT85 VMA22 RNF217 ZBTB14 LONRF3 ADAMTS12 SLC16A10 CCDC33 N4BP2L2 PRCC DRG1 LRP1B EXT1 RETREG1 FBXO33 MCAM MED27 SSTR1 POLDIP3 PARD6B MRPS18A RBL2 ASAP1
HARBI1 DDIT4 CAPG SULT1C3 HPSE2 DDOST CYTH3 SCD ACYP2 SSRP1 SHLD2 TH PDE4B E2F6 KCNH2 CLPX NALCN FLRT3 PDHA1 KATNA1 FGFR4 EDN2 ITGA1 PPP1R1C PCDH12
PTPN1 ERCC6L CDCA7 TRPM3 AGFG1 BEST3 P4HA2 CAMK2D CYSLTR2 FARS2 PLPP7 MBOAT2 IRAK2 NOCT NRG4 BAG3 RAB3C HTR1F SLITRK1 SHC4 LAT SH3BP5 MYH11 SLC23A1 PWWP3B
NECTIN3 LIMCH1 FILIP1 ACBD6 PC YWHAZ CHAT SCN3B PDK2 APOOL RBFOX1 BRI3BP GNAQ ZBTB16 BPNT2 PJA2 CNKSR3 ST7 HLX PCNX1 DDC SGCD CLK3 CTSD RET
UBE2G2 MCF2L OXGR1 ACCSL KCNA4 TSPAN18 P2RY1 DPT IMPDH1 BTBD3 INSIG2 PPFIBP2 CNDP1 LRRC55 NR2F2 KRT80 THADA CNKSR2 TMEM67 ZMYND8 NAV3 PIK3IP1 SLC13A2 HIVEP2 MAN2A1
NFKBIA XIRP2 NPY4R FOXK1 JAM3 SPATA9 MAPK3 SLC30A4 TTC17 RPS12 ACAP2 MUC13 EIF4G2 TLE3 PLCL2 MYCBP2 XPR1 FBXO16 FARSB STAG1 USP25 MED10 PCBP3 SMARCA2 DCBLD2
EEF2K SPP2 CHN1 DRAM1 SH3BGRL2 SEMA5A DKK3 COX7C GMIP NDUFA12 GUCY1A1 GMDS POLM MBNL1 RAB8B MORC1 EPB41L3 COQ8B BCL9L EPHB2 FAM13A SCN7A MAPKAPK2 SPRED2 AHCYL2
SLAMF9 E2F7 MAP7 CARTPT CYP51A1 PPFIA2 CTNNA1 ISOC1 GFRA1 ETAA1 TRMT10B EEA1 MT2A ST6GALNAC3 ATG7 CX3CR1 ACTR3B DNASE2B MRPS27 CAPN5 NYX CDH6 BNC2 MRPL46 DCPS
CD83 MKNK2 SNAPC1 CHST1 LITAF DDR2 DNAJA3 CYB561 KLF9 MAP3K1 CBLN1 ARHGAP28 GAB2 CDON SLCO2B1 ARRDC2 OLFM1 CHST11 INSC MNAT1 NPHP1 ACTBL2 PMFBP1 AGMO FOXK2
LCA5 COMMD7 RAPGEF5 MYOCD C1QTNF1 RPGR PIGU SLIT3 EPAS1 RASGRF1 FGF2 ZC3H12C FURIN P2RX2 CHRD HTR2A SNX7 CCN2 ADK FOXP3 TM4SF20 PAFAH1B1 CHRM2 PDHX FAM43A
SLC29A3 FOXB2 CELF3 TMPRSS15 ANKIB1 PARVA EIF3F CDC25A RAB22A PTPRZ1 MON1B CCL11 PDE3A CHRNA7 RGS18 SIK1 CHGA NKAIN4 SYT13 PPP1R14C UNC5B TBL1XR1 SLC6A2 FHDC1 ASCL1
TSC22D3 ELAVL4 BOD1 ODC1 STAT5B VMP1 PARG RAMAC RCN1 SHANK2 CHGB DAB2 BLOC1S6 ABCA4 RNF125 HBS1L NMUR2 PLXNA2 SRP9 ARVCF FAM117B TMX4 BUB1 FGF14 ZNF608
ALK PAPOLG IFT88 CYB5B PRR5 RIPPLY3 LARS2 PRLHR GFRA2 UTP15 CD47 WT1 NRG2 FBXW7-AS1 PREX1 ARHGEF28 GFOD1 KCNC1 BBX TRHDE PLIN2 DPP4 RWDD3 GAP43 DHX8
SOST ABCA13 NEURL1 BRCA1 NLN NDUFS4 SLC36A1 GNL3L ATP7A COQ10B ZFAT CTDP1 FAM181B TACC2 AKR1D1 FLRT2 FAT3 KLF7 ID1 TBX3 SWAP70 SPTBN1 PLPP3 EGLN3 MYO16
ZBTB20 MRPL48 THRSP FA2H SLC5A7 ANKEF1 EIPR1 DHX35 BLK NEFL INPP5F UACA ADCK1 TRAPPC9 CPE LINGO4 KBTBD11 POC1A UNC5C TEAD1 DAPL1 HTR1A RACGAP1 F13A1 IL6ST
SKP2 ASB9 POLR3E TRARG1 SYT1 GRB10 GALNT14 KCNMA1 RAB28 STK26 PITPNB PRR7 WDFY2 TTC8 SMARCD1 PLA2G4A BAK1 DUSP1 CCNT2 SNRK C1GALT1 MAFB SORBS3 TLE1 SPAM1
CYB5A RPS29 TCF12 PDHA2 NFASC GATA3 ADRA2B LGI1 GPR65 SORL1 FRK PLCB4 SCAF8 CXCR2 SFRP2 COX6A2 FERMT2 TSPYL1 TOP1 C1QTNF7
